Organism: Homo sapiens
Source: ChEA3 tissue library, brain
Content: genes co-expressed with the factor in samples of this tissue

Co-expressed genes (299):
OR3A3, FAM25A, RP11-351O2.2, UGT2A3, LGALS9DP, CTD-2547E10.6, RP11-506K19.1, RP11-192I24.1, RP11-215A19.2, C3orf85, RP5-944M2.4, RP11-588H23.5, SAA2-SAA4, RP11-403I13.4, OOSP1, UGT2B17, RP11-403I13.9, RP11-382B18.5, DUXAP8, IGHG4, AF011889.5, AC055876.1, IFITM4P, RP11-788A1.1, XXBAC-BPG181B23.6,
RP11-100G15.10, RP1-73A14.1, RPSAP35, TSSK1B, OR6E1P, AC007389.1, RP11-369J21.13, RP11-368M16.7, C11orf97, AC027682.1, TP53TG3D, RP11-20P5.2, NLRP3P1, RP11-672F9.1, RNASE2, IGHG2, PIK3R6, LA16C-60H5.7, MBL3P, ST3GAL1P1, TP53TG3, RP11-885B4.2, TRPC5OS, CD48, GRIFIN,
CCDC179, ZBTB45P1, CTD-2285G11.1, AC213203.1, RP3-465N24.5, RP11-496I2.5, AC018755.18, CEACAM20, GJB4, RP11-392E22.5, SCAMP1, RP11-69H7.2, IGKJ2, RP11-249L12.1, SYT14P1, SNAPC5P1, ALPI, OR5BK1P, DEFB109B, ENPP7P3, OR5BT1P, ABCB1, GLUD1P6, CLDN34, AC005041.11,
RP11-32B5.2, RNASE3, MMP12, ACSM4, CD177P1, KRTAP5-2, ASCL5, VENTXP7, RP11-486O13.5, ADAM6, IGLC1, SPINK7, RP1-172N19.1, CRNN, AL590763.16, RP11-131M6.1, DMBT1, GS1-600G8.4, PVALEF, OR2C3, RP11-402P6.9, AL008723.1, RP11-1223D19.2, GPR79P, LILRA3,
KRT13, OR5AH1P, RP11-343C2.9, AC093724.2, ACSM5P1, GS1-259H13.13, RP11-495P10.10, RP11-303G3.6, KRT6C, BMS1P7, RP4-809F18.1, RP11-175I6.1, REG3A, RP11-605P22.1, DEFB109A, SNX18P26, AC023908.1, AP005242.1, RP11-955H22.2, RP11-513O17.1, GUCY2C, MRPL42P4, ANTXRLP1, KRT4, RP11-402G3.3,
RP11-100G15.12, OR1D3P, RP11-402P6.13, RPL23AP1, AC138028.1, TMEM139, GOLGA8M, RP11-402G3.5, RP11-84A14.6, DEFB131A, LY6D, CDX1, FAM91A3P, FER1L6, PRSS2, TRGV1, RP11-481L19.3, ZP3RP, RP11-141C7.5, NBEAP3, RP11-403P17.5, SLC6A21P, SLC25A24P1, RP11-690I21.3, PDZK1P1,
PFN1P3, RP11-403F21.4, KHDRBS2, UOX, DEFB109D, RFPL1, RP11-106M3.2, SFTA2, RNF186, RP11-508N22.9, AC004381.8, PFN1P4, ANKRD62P1, FERD3L, INHCAP, RP11-903H12.5, VPS11, AC010642.2, MAL2, CYP4A26P, RP11-301M17.1, KIAA0040, AC131097.4, AL589743.1, FMO2,
RP11-73B2.6, FAM238A, RP11-218C23.1, AHCYP8, CCND2P1, NEFL, RP11-206L10.8, SEC16B, RP11-123K3.4, AL365273.1, RP11-23J9.6, RP11-15B24.3, MOXD2P, KCNK4, LYPD8, CH17-478G19.2, DPYS, CSPG4P11, TRIM26BP, XXBAC-BPG32J3.20, BMS1P21, OR8T1P, R3HDM2P1, FGF7P2, F11,
BP-2171C21.2, RP11-50E11.2, YTHDF3, RP11-474N8.9, IFNWP19, PARP4P3, MGAM2, RP11-763B22.3, CAPN3, GHRHR, BMS1P3, AC010547.9, ENPP7P4, HSFY2, CSPG4P5, TNF, SASH3, RP11-58C22.1, CSAG1, RPS21P4, BMS1P22, CADM3, CTB-161M19.2, AC073135.8, CICP6,
RP11-23J9.7, DUXAP9, GPR146, ADAM20P1, CALML3, NCBP2L, CSPG4P13, TMEM238L, PPP1R2, ZNF705EP, NEURL4, RP11-248C1.3, SERGEF, IL6, ENPP7P1, AC068279.3, GXYLT1P4, PTCHD3P1, FCGR1A, CDR1, AC073464.7, TRMT112P5, RP11-810K23.6, LINC02881, RP13-210D15.4,
CDIPTOSP, GJA5, ZFP92, C14orf180, LILRA1, PGBD4P3, AC130709.1, PCED1B, CIDEC, ACSM5, RP11-119J18.1, IGHG3, CATSPERZ, OR4N2, PINK1, HCG27, FAM86KP, IMPA1P1, IGKC, AC010731.4, SYT16, RP11-262H14.11, RP11-250H24.2, PPP1R2P1, CDK3,
SIGLEC22P, RP11-74M13.5, KRT18P34, CYP2G1P, C1QTNF3-AMACR, FAM91A1, ZBTB32, SLC38A3, PKD1L3, H3P4, PDPK2P, RP11-231C14.6, ZBTB45P2, KCNQ1, RP11-986G18.3, SP140, RP11-343C2.7, ANTXRL, PPP1R9B, RP11-353N4.5, CA7, HAPSTR1, TUBA3D, VWFP1

Transcription factor: ZNF705A (zinc finger protein 705A)
